Organism: Homo sapiens
Source: Harmonizome dataset NURSA Protein Complexes
Set type: protein complex
Association: protein-protein complex associations by identification of protein in complex recovered using IP-MS
Measurement: protein complex by immuno-precipitation followed by mass spectrometry

Genes (282):
ACTB, ACTC1, ACTG2, ACTL6A, ACTN4, ACTR5, AGAP3, AHNAK, AIP, AKAP8, AKAP8L, ANLN, ANXA2, API5, ARFGEF1, ARHGEF2, ASH2L, BBX, C4B, CAND1, CCAR1, CCAR2, CCNL2, CCT2, CCT3,
CCT4, CCT6A, CCT7, CDC27, CDC42BPA, CDC42EP4, CDC5L, CDK11A, CDK11B, CEP76, CHD4, CHD8, CHERP, CHTF18, CKAP5, CLASP1, CLASP2, CNOT1, CNOT10, CNOT12, CNOT2, CSE1L, CSNK2A1, CSNK2B, CSTF1,
CSTF2, CSTF2T, CSTF3, CTNND1, CUL2, DCAF11, DCD, DDB1, DDIT4, DDX17, DDX19A, DDX39A, DDX3Y, DDX46, DDX5, DDX52, DIAPH1, DIAPH3, DIDO1, DLAT, DNM2, DSP, DYNC1H1, EEF1A1, EEF1A2,
EFTUD2, EIF4A2, EIF4A3, EIF4G1, ELOA, ELOC, EMSY, EP400, ERP29, ETS2, EXOSC10, FIP1L1, GATAD2A, GATAD2B, GPI, GTF2I, GTF2IRD1, GTF2IRD2B, GTF3C1, GTF3C2, GTF3C3, GTF3C5, H2BC10, HCFC1, HDAC1,
HDAC2, HDLBP, HECTD3, HELLS, HLTF, HNRNPA0, HNRNPF, HNRNPH2, HNRNPK, HNRNPM, HNRNPU, HRNR, HSP90AA1, HSP90AB1, HSP90B1, HSPA1B, HSPA1L, HSPA2, HSPA5, HSPA6, HSPA8, HSPB1, HSPD1, IDH3G, IGFBP3,
IMPDH2, INTS1, IQGAP1, KDM1A, KHDRBS1, KIF11, KIF20A, KIF22, KIF23, KIF2C, KIFC1, KLHL11, KMT2A, KPNA2, LAS1L, LMNA, LMNB2, MAD1L1, MAGED2, MATR3, MED17, MKI67, MSH6, MTA2, MTREX,
MYH9, MYO5A, NCOR1, NDRG1, NELFA, NELFCD, NFATC2IP, NOLC1, NONO, NUMA1, NUP107, NUP153, NUP155, PARP1, PATL1, PAXIP1, PBRM1, PCBP1, PCBP2, PDCD10, PDHX, PHF10, PHF8, PHGDH, PKD1,
PKM, PKP3, PLEKHM1, PLOD1, POLDIP3, POLR1A, POLR1E, POU2F3, PPFIA1, PRC1, PRDX6, PRKDC, PRPF19, PRPF40A, PRRC2C, PTBP1, PUF60, PUM1, RACGAP1, RAD50, RANBP2, RANGAP1, RAVER1, RBBP5, RBM17,
RBM25, RBM39, RFC1, RFC2, RFC3, RFC5, RFX5, RGPD3, RIF1, RPA1, RPA2, RPL13, RPL19, RPRD2, RPS27A, RRM2, RRN3, RUVBL1, RUVBL2, RXRB, SAP30BP, SCAF4, SCAF8, SCYL2, SEC16A,
SEPTIN10, SEPTIN2, SEPTIN7, SEPTIN9, SETD1A, SETD1B, SF3B2, SFPQ, SIN3A, SMARCA4, SMARCA5, SMARCC1, SMARCC2, SMARCD1, SMARCE1, SMC1A, SMC2, SMC3, SNRPD3, SOWAHC, SP1, SRRM2, SYMPK, TANC1, TARDBP,
TCOF1, TKT, TOP2A, TOP2B, TPR, TPX2, TRIM28, TRIP13, TTF2, TTK, TTN, TUBA1B, TUBA1C, TUBA3E, TUBA4A, TUBAL3, TUBB, TUBB2A, TUBB4B, TUBB6, TUBB7P, U2AF1, UBA1, UBE2K, VIM,
WDR5, WIZ, WTAP, XPO1, XRCC5, YWHAZ, ZCCHC8

Gene list: BL6436 (CCNL2)
